# Thin skin

Organism: Homo sapiens
Source: Human Phenotype Ontology gene annotations

Reduction in thickness of the skin, generally associated with a loss of suppleness and elasticity of the skin.

Genes with this phenotype in their diseases (93):
- TP63 (tumor protein p63): ADULT syndrome (OMIM:103285); Rapp-Hodgkin syndrome (OMIM:129400); ADULT syndrome (ORPHA:978, very frequent)
- DDR2 (discoidin domain receptor tyrosine kinase 2): warburg-cinotti syndrome (OMIM:618175, 4/6)
- PPARG (peroxisome proliferator activated receptor gamma): PPARG-related familial partial lipodystrophy (ORPHA:79083, frequent)
- MTAP (methylthioadenosine phosphorylase): diaphyseal medullary stenosis-bone malignancy syndrome (OMIM:112250, occasional)
- C1R (complement C1r): Periodontal Ehlers-Danlos syndrome (ORPHA:75392, frequent); Ehlers-Danlos syndrome, periodontal type 1 (OMIM:130080)
- EFEMP1 (EGF-like fibulin extracellular matrix protein 1): cutis laxa, autosomal recessive, type 1d (OMIM:620780, 1/4)
- PORCN (porcupine O-acyltransferase): Focal dermal hypoplasia (ORPHA:2092, frequent)
- NR3C1 (nuclear receptor subfamily 3 group C member 1): Cushing disease (ORPHA:96253, frequent)
- PTDSS1 (phosphatidylserine synthase 1): Lenz-Majewski hyperostotic dwarfism (OMIM:151050)
- SOX18 (SRY-box transcription factor 18): hypotrichosis-lymphedema-telangiectasia syndrome (OMIM:607823, 2/4)
- SMAD2 (SMAD family member 2): Loeys-Dietz syndrome (ORPHA:60030, occasional)
- TGFB2 (transforming growth factor beta 2): Loeys-Dietz syndrome (ORPHA:60030, occasional)
- TGFBR2 (transforming growth factor beta receptor 2): Loeys-Dietz syndrome (ORPHA:60030, occasional)
- UBE3B (ubiquitin protein ligase E3B): oculocerebrofacial syndrome, Kaufman type (OMIM:244450, 4/4)
- ALDH18A1 (aldehyde dehydrogenase 18 family member A1): ALDH18A1-related de Barsy syndrome (OMIM:219150)
- CTC1 (CST telomere replication complex component 1): cerebroretinal microangiopathy with calcifications and cysts 1 (OMIM:612199)
- TNXB (tenascin XB): Classical-like Ehlers-Danlos syndrome type 1 (ORPHA:230839, frequent)
- KRT2 (keratin 2): Superficial epidermolytic ichthyosis (ORPHA:455, very frequent)
- ERCC2 (ERCC excision repair 2, TFIIH core complex helicase subunit): Xeroderma pigmentosum (ORPHA:910, very frequent)
- EDARADD (EDAR associated via death domain): Autosomal dominant hypohidrotic ectodermal dysplasia (ORPHA:1810, very frequent)
- NFIX (nuclear factor I X): Marshall-Smith syndrome (ORPHA:561, very frequent)
- NEDD4L (NEDD4 like E3 ubiquitin protein ligase): Periventricular nodular heterotopia (ORPHA:98892, frequent)
- ERCC4 (ERCC excision repair 4, endonuclease catalytic subunit): Xeroderma pigmentosum (ORPHA:910, very frequent)
- B4GALT7 (beta-1,4-galactosyltransferase 7): B4GALT7-related spondylodysplastic Ehlers-Danlos syndrome (ORPHA:75496, very frequent)
- RECQL (RecQ like helicase): RECON progeroid syndrome (OMIM:620370, 1/3)
- PDGFRB (platelet derived growth factor receptor beta): skeletal overgrowth-craniofacial dysmorphism-hyperelastic skin-white matter lesions syndrome (OMIM:616592, 1/2); acroosteolysis-keloid-like lesions-premature aging syndrome (OMIM:601812, 1/4)
- TSHZ3 (teashirt zinc finger homeobox 3): 19q13.11 microdeletion syndrome (ORPHA:217346, frequent)
- XPC (XPC complex subunit, DNA damage recognition and repair factor): Xeroderma pigmentosum (ORPHA:910, very frequent)
- TRAF6 (TNF receptor associated factor 6): Autosomal dominant hypohidrotic ectodermal dysplasia (ORPHA:1810, very frequent)
- GORAB (golgin, RAB6 interacting): Geroderma osteodysplastica (ORPHA:2078, very frequent)
- CHUK (component of inhibitor of nuclear factor kappa B kinase complex): cocoon syndrome (OMIM:613630, 2/2)
- CAV1 (caveolin 1): partial lipodystrophy, congenital cataracts, and neurodegeneration syndrome (OMIM:606721, 1/2)
- EDAR (ectodysplasin A receptor): Autosomal dominant hypohidrotic ectodermal dysplasia (ORPHA:1810, very frequent)
- AIP (AHR interacting HSP90 co-chaperone): ACTH-secreting pituitary adenoma (OMIM:219090)
- DDB2 (damage specific DNA binding protein 2): Xeroderma pigmentosum (ORPHA:910, very frequent)
- ADAMTS2 (ADAM metallopeptidase with thrombospondin type 1 motif 2): Dermatosparaxis Ehlers-Danlos syndrome (ORPHA:1901, very frequent)
- TMTC3 (transmembrane O-mannosyltransferase targeting cadherins 3): Periventricular nodular heterotopia (ORPHA:98892, frequent)
- COL1A1 (collagen type I alpha 1 chain): osteogenesis imperfecta type 2 (OMIM:166210); osteogenesis imperfecta type 1 (OMIM:166200); Arthrochalasia Ehlers-Danlos syndrome (ORPHA:1899, very frequent)
- KDF1 (keratinocyte differentiation factor 1): Autosomal dominant hypohidrotic ectodermal dysplasia (ORPHA:1810, very frequent)
- PIK3R1 (phosphoinositide-3-kinase regulatory subunit 1): SHORT syndrome (OMIM:269880, 5/7)
- CDH23 (cadherin related 23): Cushing disease (ORPHA:96253, frequent)
- SLC2A10 (solute carrier family 2 member 10): Arterial tortuosity syndrome (ORPHA:3342, frequent); arterial tortuosity syndrome (OMIM:208050, 4/13)
- USP8 (ubiquitin specific peptidase 8): Cushing disease (ORPHA:96253, frequent); ACTH-secreting pituitary adenoma (OMIM:219090)
- MAP1B (microtubule associated protein 1B): Periventricular nodular heterotopia (ORPHA:98892, frequent)
- XPA (XPA, DNA damage recognition and repair factor): Xeroderma pigmentosum (ORPHA:910, very frequent)
- TP53 (tumor protein p53): Cushing disease (ORPHA:96253, frequent)
- ERMARD (ER membrane associated RNA degradation): Periventricular nodular heterotopia (ORPHA:98892, frequent)
- ABL1 (ABL proto-oncogene 1, non-receptor tyrosine kinase): congenital heart defects and skeletal malformations syndrome (OMIM:617602, 1/6)
- SMAD3 (SMAD family member 3): Loeys-Dietz syndrome (ORPHA:60030, occasional)
- POLR3A (RNA polymerase III subunit A): Wiedemann-Rautenstrauch syndrome (OMIM:264090, 3/3); Wiedemann-Rautenstrauch syndrome (ORPHA:3455, frequent)
- ADNP (activity dependent neuroprotector homeobox): ADNP-related multiple congenital anomalies - intellectual disability - autism spectrum disorder (OMIM:615873, 2/10)
- DHX30 (DExH-box helicase 30): neurodevelopmental disorder with severe motor impairment and absent language (OMIM:617804, 1/12)
- ERCC5 (ERCC excision repair 5, endonuclease): Xeroderma pigmentosum (ORPHA:910, very frequent)
- ZMPSTE24 (zinc metallopeptidase STE24): Mandibuloacral dysplasia with type B lipodystrophy (ORPHA:90154, very frequent); restrictive dermopathy 1 (OMIM:275210, 1/1)
- C1S (complement C1s): Periodontal Ehlers-Danlos syndrome (ORPHA:75392, frequent)
- USP48 (ubiquitin specific peptidase 48): Cushing disease (ORPHA:96253, frequent)
- EDA (ectodysplasin A): X-linked hypohidrotic ectodermal dysplasia (OMIM:305100)
- LRP6 (LDL receptor related protein 6): Autosomal dominant hypohidrotic ectodermal dysplasia (ORPHA:1810, very frequent)
- COL1A2 (collagen type I alpha 2 chain): Cardiac-valvular Ehlers-Danlos syndrome (ORPHA:230851, frequent); osteogenesis imperfecta type 2 (OMIM:166210); Ehlers-Danlos syndrome, cardiac valvular type (OMIM:225320); 1 more
- ATRX (ATRX chromatin remodeler): Cushing disease (ORPHA:96253, frequent)
- PRKAR1A (protein kinase cAMP-dependent type I regulatory subunit alpha): pigmented nodular adrenocortical disease, primary, 1 (OMIM:610489); Carney complex, type 1 (OMIM:160980, 1/1)
- PEPD (peptidase D): Prolidase deficiency (ORPHA:742, very frequent)
- LMNA (lamin A/C): Mandibuloacral dysplasia with type A lipodystrophy (ORPHA:90153, very frequent); Atypical Werner syndrome (ORPHA:79474, very frequent); Autosomal semi-dominant severe lipodystrophic laminopathy (ORPHA:280365, frequent); 1 more
- RBCK1 (RANBP2-type and C3HC4-type zinc finger containing 1): polyglucosan body myopathy 1 with or without immunodeficiency (OMIM:615895, 1/3)
- ERCC3 (ERCC excision repair 3, TFIIH core complex helicase subunit): Xeroderma pigmentosum (ORPHA:910, very frequent)
- SATB2 (SATB homeobox 2): chromosome 2q32-q33 deletion syndrome (OMIM:612313)
- ARFGEF2 (ARF guanine nucleotide exchange factor 2): Periventricular nodular heterotopia (ORPHA:98892, frequent)
- SMARCAD1 (SNF2 related chromatin remodeling ATPase with DExD box 1): Absence of fingerprints-congenital milia syndrome (ORPHA:1658, very frequent)
- SLC39A13 (solute carrier family 39 member 13): SLC39A13-related spondylodysplastic Ehlers-Danlos syndrome (ORPHA:157965, very frequent); Ehlers-Danlos syndrome, spondylodysplastic type, 3 (OMIM:612350)
- TGFB3 (transforming growth factor beta 3): Loeys-Dietz syndrome (ORPHA:60030, occasional)
- PYCR1 (pyrroline-5-carboxylate reductase 1): PYCR1-related de Barsy syndrome (OMIM:614438, 1/1); autosomal recessive cutis laxa type 2B (OMIM:612940, 6/6); Geroderma osteodysplastica (ORPHA:2078, very frequent)
- LIFR (LIF receptor subunit alpha): Stüve-Wiedemann syndrome 1 (OMIM:601559)
- IPO8 (importin 8): Loeys-Dietz syndrome (ORPHA:60030, occasional)
- TWIST2 (twist family bHLH transcription factor 2): ablepharon macrostomia syndrome (OMIM:200110, 6/10); Ablepharon macrostomia syndrome (ORPHA:920, frequent)
- IFT140 (intraflagellar transport 140): short-rib thoracic dysplasia 9 with or without polydactyly (OMIM:266920, 1/1)
- FLNA (filamin A): Periventricular nodular heterotopia (ORPHA:98892, frequent); X-linked Ehlers-Danlos syndrome (ORPHA:75497, very frequent)
- ORC1 (origin recognition complex subunit 1): Meier-Gorlin syndrome 1 (OMIM:224690)
- PLOD1 (procollagen-lysine,2-oxoglutarate 5-dioxygenase 1): Ehlers-Danlos syndrome, kyphoscoliotic type 1 (OMIM:225400)
- TGFBR1 (transforming growth factor beta receptor 1): Loeys-Dietz syndrome (ORPHA:60030, occasional)
- PROS1 (protein S): Severe hereditary thrombophilia due to congenital protein S deficiency (ORPHA:743, frequent)
- PRKD1 (protein kinase D1): congenital heart defects and ectodermal dysplasia (OMIM:617364, 1/3)
- PDE11A (phosphodiesterase 11A): pigmented nodular adrenocortical disease, primary, 2 (OMIM:610475)
- B3GALT6 (beta-1,3-galactosyltransferase 6): B3GALT6-related spondylodysplastic Ehlers-Danlos syndrome (ORPHA:536467, frequent)
- COL7A1 (collagen type VII alpha 1 chain): Localized dystrophic epidermolysis bullosa, acral form (ORPHA:158673, frequent)
- GNAS (GNAS complex locus): ACTH-independent macronodular adrenal hyperplasia 1 (OMIM:219080)
- ARF1 (ARF GTPase 1): Periventricular nodular heterotopia (ORPHA:98892, frequent)
- WNT10A (Wnt family member 10A): tooth agenesis, selective, 4 (OMIM:150400, 3/11)
- ADAMTSL2 (ADAMTS like 2): Dermatosparaxis Ehlers-Danlos syndrome (ORPHA:1901, very frequent)
- PPP1CB (protein phosphatase 1 catalytic subunit beta): Noonan syndrome-like disorder with loose anagen hair 2 (OMIM:617506, 2/8)
- EMILIN1 (elastin microfibril interfacer 1): arterial tortuosity-bone fragility syndrome (OMIM:620908, 2/5)
- PROC (protein C, inactivator of coagulation factors Va and VIIIa): Severe hereditary thrombophilia due to congenital protein C deficiency (ORPHA:745, frequent)
- COL3A1 (collagen type III alpha 1 chain): Vascular Ehlers-Danlos syndrome (ORPHA:286, frequent); Acrogeria (ORPHA:2500, very frequent)
- BRAF (B-Raf proto-oncogene, serine/threonine kinase): Cushing disease (ORPHA:96253, frequent)

Identifier: HP:0000963
Parent terms: is a Aplasia/Hypoplasia of the skin
